Organism: Xenopus laevis
Source: Alliance of Genome Resources disease annotations
Evidence codes: IEA electronic annotation

Associated genes (31):
- ddr2l.S (discoidin domain receptor tyrosine kinase 2 like S homeolog): marker via orthology, IEA based on DDR2 (Hsa)
- ddr2.L (discoidin domain receptor tyrosine kinase 2 L homeolog): marker via orthology, IEA based on DDR2 (Hsa)
- stat3.L (signal transducer and activator of transcription 3 gene 1 L homeolog): implicated via orthology, IEA based on STAT3 (Hsa)
- ddr2.S (discoidin domain receptor tyrosine kinase 2 S homeolog): marker via orthology, IEA based on DDR2 (Hsa)
- ing1.S (inhibitor of growth family member 1 S homeolog): implicated via orthology, IEA based on ING1 (Hsa)
- ccnd1.L (cyclin D1 L homeolog): implicated via orthology, IEA based on CCND1 (Hsa)
- cttn.S (cortactin S homeolog): implicated via orthology, IEA based on CTTN (Hsa)
- cyp2d6.S (ytochrome P450 family 2 subfamily D member 6 S homeolog): implicated via orthology, IEA based on CYP2D6 (Hsa)
- ing1.L (inhibitor of growth family member 1 L homeolog): implicated via orthology, IEA based on ING1 (Hsa)
- cdc73.S (cell division cycle 73 S homeolog): marker via orthology, IEA based on CDC73 (Hsa)
- erbb4.S (erb-b2 receptor tyrosine kinase 4 S homeolog): marker via orthology, IEA based on ERBB4 (Hsa)
- ogg1.L (8-oxoguanine DNA glycosylase L homeolog): implicated via orthology, IEA based on OGG1 (Hsa) | marker via orthology, IEA based on OGG1 (Hsa)
- serpine1.S (serpin peptidase inhibitor, clade E (nexin, plasminogen activator inhibitor type 1), member 1 S homeolog): marker via orthology, IEA based on SERPINE1 (Hsa)
- fgfr4.S (fibroblast growth factor receptor 4 S homeolog): implicated via orthology, IEA based on FGFR4 (Hsa)
- ccnd1.S (cyclin D1 S homeolog): implicated via orthology, IEA based on CCND1 (Hsa)
- xpc.L (xeroderma pigmentosum, complementation group C L homeolog): implicated via orthology, IEA based on XPC (Hsa)
- acod1.L (aconitate decarboxylase 1 L homeolog): marker via orthology, IEA based on ACOD1 (Hsa)
- ptpn13.L (protein tyrosine phosphatase non-receptor type 13 L homeolog): implicated via orthology, IEA based on PTPN13 (Hsa)
- acod1.S (aconitate decarboxylase 1 S homeolog): marker via orthology, IEA based on ACOD1 (Hsa)
- erbb2.S (erb-b2 receptor tyrosine kinase 2 S homeolog): marker via orthology, IEA based on ERBB2 (Hsa)
- cdc73.L (cell division cycle 73 L homeolog): marker via orthology, IEA based on CDC73 (Hsa)
- tnfrsf10b.L (tumor necrosis factor receptor superfamily member 10b L homeolog): implicated via orthology, IEA based on TNFRSF10B (Hsa)
- tnfrsf10b.S (tumor necrosis factor receptor superfamily member 10b S homeolog): implicated via orthology, IEA based on TNFRSF10B (Hsa)
- fgfr4.L (fibroblast growth factor receptor 4 L homeolog): implicated via orthology, IEA based on FGFR4 (Hsa)
- erbb2.L (erb-b2 receptor tyrosine kinase 2 L homeolog): marker via orthology, IEA based on ERBB2 (Hsa)
- wrap53.L (WD repeat containing, antisense to TP53 L homeolog): marker via orthology, IEA based on WRAP53 (Hsa)
- cttn.L (cortactin L homeolog): implicated via orthology, IEA based on CTTN (Hsa)
- serpine1.L (serpin peptidase inhibitor, clade E (nexin, plasminogen activator inhibitor type 1), member 1 L homeolog): marker via orthology, IEA based on SERPINE1 (Hsa)
- erbb4.L (erb-b2 receptor tyrosine kinase 4 L homeolog): marker via orthology, IEA based on ERBB4 (Hsa)
- junb.L (jun B proto-oncogene L homeolog): implicated via orthology, IEA based on JUNB (Hsa)
- junb.S (jun B proto-oncogene S homeolog): implicated via orthology, IEA based on JUNB (Hsa)

Further genes annotated to more specific terms (60):
jund.L fancl.L fos.L fanci.L brinp3.S adipoq.S sox2.S mtus1.L slc7a11.S fancf.L mmp9.S fos.S jun.L birc2.S jun.S cav2.S slc3a2.S slc7a5.L hgf.L fancg.S ada.S jund.2.L mmp9.2.S fosl1.S cdkn1a.L
slc3a2.L slc1a5.S fosb.L met.S birc2.L fubp1.L slc1a5.L brinp3.L slc7a11.L mmp9.2.L ada.2.S mtus1.S fosl2.L fosl1.L met.L slc7a5.S hgf.S fosl2.S fosb.S jund.S adipoq.L cdkn1a.S erbb3.L fancm.L sox2.L
erbb3.S ada.L map2k4.S map2k4.L cav2.L bcl2.S bcl2.L fancc.L jund.2.S fubp1.S

Disease: head and neck squamous cell carcinoma
A head and neck carcinoma that has material basis in squamous cells that line the moist, mucosal surfaces inside the head and neck.
Identifier: DOID:5520
Synonyms: carcinoma of the head and neck; HNSCC; SQUAMOUS CELL CARCINOMA, HEAD AND NECK, SOMATIC; squamous cell carcinoma of the head and neck; squamous cell carcinomas of head and neck; TNFRSF10B-related condition
Parent terms: is a head and neck carcinoma; is a squamous cell carcinoma
Child terms with annotated genes: tongue squamous cell carcinoma (66)
